Organism: Rattus norvegicus
Source: Reactome, Enrichment Map gene sets
Note: members projected from human orthologs

Genes (62):
Adrm1 Anapc1 Anapc10 Anapc15 Anapc16 Anapc2 Anapc4 Anapc5 Anapc7 Bub1b Ccna1 Ccna2 Ccnb1 Cdc16 Cdc20 Cdc23 Cdc26 Cdc27 Cdk1 Mad2l1 Nek2l1 Plk1 Psma1 Psma2 Psma3
Psma4 Psma5 Psma6 Psma7 Psmb1 Psmb2 Psmb3 Psmb4 Psmb5 Psmb6 Psmb6l1 Psmb7 Psmc1 Psmc2 Psmc3 Psmc4 Psmc5 Psmc6 Psmd1 Psmd11 Psmd12 Psmd13 Psmd14 Psmd2 Psmd3
Psmd6 Psmd7 Psmd8 Pttg1 Rps27a Ubb Ubbl1 Ubc Ube2c Ube2d1 Ube2e1 Ube2s

Pathway: Activation of APC C and APC C:Cdc20 mediated degradation of mitotic proteins
Identifier: R-RNO-176814.1
